MPT_INCREASED_METASTATIC_POTENTIAL
Mus musculus, MSigDB 2026.2.Mm, tumour phenotype ontology

greater likelihood of a tumor cell spreading from the site of the initial tumor formation and forming a secondary tumor at another site not directly connected with it

Exact source: MP:0001272

Members (31):
- Apc (APC, WNT signaling pathway regulator)
- Atf2 (activating transcription factor 2)
- Braf (B-Raf proto-oncogene, serine/threonine kinase)
- Ccdc80 (coiled-coil domain containing 80)
- Cd226 (CD226 antigen)
- Cdkn1a (cyclin dependent kinase inhibitor 1A)
- Cdkn2a (cyclin dependent kinase inhibitor 2A)
- Cst3 (cystatin C)
- E2f1 (E2F transcription factor 1)
- Epha2 (Eph receptor A2)
- Fasl (Fas ligand)
- Hic1 (hypermethylated in cancer 1)
- Hmgn1 (high mobility group nucleosomal binding domain 1)
- Htatip2 (HIV-1 Tat interactive protein 2)
- Ifng (interferon gamma)
- Ifngr1 (interferon gamma receptor 1)
- Il5 (interleukin 5)
- Il5ra (interleukin 5 receptor, alpha)
- Itgal (integrin alpha L)
- Lep (leptin)
- Lepr (leptin receptor)
- Mcm3 (minichromosome maintenance complex component 3)
- Msmb (beta-microseminoprotein)
- Pten (phosphatase and tensin homolog)
- Rb1 (RB transcriptional corepressor 1)
- Rnf19b (ring finger protein 19B)
- Smad3 (SMAD family member 3)
- Tnfrsf10b (tumor necrosis factor receptor superfamily, member 10b)
- Tom1l2 (target of myb1-like 2 (chicken))
- Tpx2 (TPX2, microtubule-associated)
- Trp53 (transformation related protein 53)
